GO term: positive regulation of cardioblast proliferation
Species: Gallus gallus
Database: Gene Ontology annotations
Description: Any process that activates or increases the frequency, rate or extent of cardioblast proliferation.
Identifier: GO:1905062
Synonyms: up regulation of cardioblast proliferation; up-regulation of cardioblast proliferation; upregulation of cardioblast proliferation
Parent terms: is a regulation of cardioblast proliferation; is a positive regulation of cell proliferation involved in heart morphogenesis
Regulates: positively regulates cardioblast proliferation
Aspect: biological process
Evidence codes: IEA electronic annotation

Genes annotated directly (1):
- PIM1 (Pim-1 proto-oncogene, serine/threonine kinase): involved in, IEA
